tRNA-specific adenosine-34 deaminase activity
Candida dubliniensis CD36, Gene Ontology annotations

Catalysis of the reaction: adenosine34 in tRNA + H2O + H+ = inosine34 in tRNA + NH4+.

Identifier: GO:0052717
Synonyms: tRNA(Ala)-A34 deaminase activity
Parent terms: is a tRNA-specific adenosine deaminase activity
Aspect: molecular function
Evidence codes: IEA electronic annotation

Genes annotated directly (1):
- CD36_07670 (uncharacterized protein): contributes to, IEA
